Organism: Homo sapiens
Source: miEAA, miRTarBase mature

microRNAs (6):
- hsa-miR-1264
- hsa-miR-192-5p
- hsa-miR-215-5p
- hsa-miR-3616-5p
- hsa-miR-573
- hsa-miR-653-5p

microRNA set: ANKRD6
